Disease: lissencephaly with cerebellar hypoplasia
Species: Homo sapiens
Database: GenCC gene-disease validity submissions
Identifier: MONDO:0019450

Genes (2):
- CDK5 (cyclin dependent kinase 5): moderate (autosomal recessive, ClinGen) PMID:8855328 PMID:14741103
- RELN (reelin): definitive (autosomal recessive, ClinGen) PMID:10973257 PMID:17185001
